# ELF5 (E74 like ETS transcription factor 5)

Organism: Homo sapiens
Source: ChEA3 tissue library, fibroblast
Content: genes co-expressed with the factor in samples of this tissue

Co-expressed genes (300):
AC006335.11, HSD17B13, ZNF337, RP11-702C7.2, RP11-715F3.1, SEPTIN2P1, RP11-666A8.11, SLC7A9, RPL37P4, HIPK4, MTCO1P3, RPL35AP35, RP11-263C16.2, RPS6P20, MTCO1P14, MTND2P8, OSER1, RHOQP3, DTD2, ITGAE, MTCYBP16, LSM6P2, TATDN1, RPS26P43, TMEM266,
SLC11A1, RP11-497K15.1, AC074019.2, NUB1, EIF5AP2, RP3-499B10.3, KBTBD12, CDK8, MTCYBP7, F2RL3, TSPAN19, EEF1A1P20, CYP2B6, H3P36, MT1B, PSMC1P5, RSPH10B2, CD300LG, RPL5P32, RSPH10B, RPL5P11, RP11-347C12.3, MTCO2P2, AL365202.1, AC110926.4,
MTCO1P18, CTC-498M16.3, MYO1F, CTD-2501B8.1, NAPG, HMGB1P41, NYAP2, PTMAP1, RP11-701I24.1, GSTT4, ZNF490, RP11-771F20.1, TSLIG3C, FAM153B, FPR2, RP11-4M23.4, PIWIL1, RP13-279N23.2, RP11-434D12.1, NPM1P33, GOLGA6L1, RP11-490D19.8, CD22, AC016142.1, AC104981.1,
AL133335.1, SNRNP48, CTB-159G17.3, CTD-3066C23.1, ABHD1, MRO, ATP1A4, TMEM14DP, TMEM105, SGSM1, FIZ1, SIGLEC8, HAMP, LRMDA, RP11-352E6.2, AC005336.5, PHKG1, SEC14L4, FUT1, HMGB1P45, TBC1D27P, AC008132.13, AOC4P, LETM2, C2orf92,
GAPDHP72, MDS2, DUOX1, SPDYE21, MTCO1P25, RPS6KL1, ZNF675, DNAH9, PTPN7, LENG9, TCF23, BYSL, SMARCE1P1, RP11-267J23.4, RP11-515E23.1, RP11-465N4.2, VSIG1, RP3-342P20.2, IL23R, AC008759.1, AC055733.1, RP5-1099C19.2, DNAAF8, CRTAM, IYD,
COL27A1, STRC, PRRG4, CTB-134H23.3, KCNG4, C2orf80, CA6, C3orf62, ZZZ3, TMEM14B, CTC-281F24.3, PTMAP2, CNOT2, FGF22, AL353898.1, AL354828.2, IKZF3, DNAH14, C12orf60, STAP2, NCBP3, CCL22, RP3-449O17.1, AC069542.1, RP11-546B8.5,
AC131263.1, RP11-410L14.1, CTSW, RP11-305B6.1, RP11-151F5.2, PTMAP5, DNAAF1, TNFSF14, CEACAM22P, CFAP107, ZNF716, CATSPERG, CD209, AC007163.1, RP11-464D20.2, ELOCP33, TSGA13, POLRMTP1, MYL10, AC010287.1, MYCBPAP, AC005086.2, FCN1, MTCO3P27, TBC1D30,
RALBP1, CLEC7A, NOS1, IARS2P1, GTF2IRD1, RPL5P8, AC073657.1, DGCR5, SIDT1, GSTM4, SRARP, CLNK, RPL21P111, LILRA6, RPL23P11, RP11-809N8.5, SLFN12, C2orf81, RP11-218F4.2, SCIMP, GFI1B, CH17-60O17.11, IGHVII-44-2D, FAM221A, MAPT,
MEFV, KRT42P, FCRL2, IGHVII-23-1, NOTO, RP11-563H6.1, AL645728.1, SDR42E1, RP11-270M14.1, RHOQP2, ATP5MGL, CABP4, ANKRD40, CHN2, GP2, KLRC1, BICDL1, SPRYD3, ZNF169, SHCBP1L, IGHVII-30-43, RPL29P7, ANKLE1, FRMPD1, APOC1P1,
FRMPD3, C3orf49, RASSF6, AC093826.1, SRBD1, GLRA1, HMGB1P27, DYNLT2B, SUGT1, INGX, PAEP, AC016712.1, PRSS40A, CD96, RP11-307A17.2, AL691477.1, NLRP12, WNT9B, RPL21P112, CPHL1P, CDH17, TERB1, ATP11C, ZNF785, STMND1,
AC005086.1, MT1P3, RCVRN, FCAR, SMPD3, LILRB1, RP5-1189B24.1, RP11-551L14.4, CR1, C16orf95, SACK1F, HSCB, RP1-206D15.5, OR1AB1P, RP11-617J18.1, BRDT, RP11-846F4.6, ZNF843, NPM1P35, PCDHGA6, RP13-130D24.1, PDE6A, RP11-809N15.3, SCAI, COG2,
SLC19A3, NLRC3, CDKN2D, FUT6, RP11-492D6.3, CYP4F8, COMMD10, CTD-2521M24.13, FAM9B, CFAP92, RP11-420A21.1, HYAL4, RP3-403A15.1, FABP2, MIXL1, DYDC1, CINP, RP11-401E5.2, MLIP, AS3MT, MED18, RENBP, CD84, BCL2L14, MINDY2
